hypofibrinogenemia
Homo sapiens, Harmonizome dataset HPO Gene-Disease Associations

Decreased concentration of fibrinogen in the blood. (Human Phenotype Ontology, HP_0011900)

Link: http://compbio.charite.de/hpoweb/showterm?id=HP:0011900
Set type: phenotype
Association: gene-phenotype associations by mapping disease genes to disease phenotypes
Measurement: association by data aggregation

Genes (7):
FGA FGB FGG PRF1 STX11 UNC13D XIAP
